Organism: Homo sapiens
Source: miEAA, miRTarBase mature

microRNAs (23):
hsa-miR-373-3p, hsa-miR-340-5p, hsa-miR-197-3p, hsa-miR-138-2-3p, hsa-miR-561-3p, hsa-miR-5590-3p, hsa-miR-5692c, hsa-miR-155-5p, hsa-miR-4524a-3p, hsa-miR-486-5p, hsa-miR-605-5p, hsa-miR-374a-5p, hsa-miR-548at-5p, hsa-miR-656-3p, hsa-miR-4742-3p, hsa-miR-369-3p, hsa-miR-124-3p, hsa-miR-4795-3p, hsa-miR-5692b, hsa-miR-142-5p, hsa-miR-125a-3p, hsa-miR-126-5p, hsa-miR-374b-5p

microRNA set: TTC8
